GO term: cytokinin biosynthetic process
Species: Saccharomyces cerevisiae S288C
Database: Gene Ontology annotations
Description: The chemical reactions and pathways resulting in the formation of cytokinins, a class of adenine-derived compounds that can function in plants as growth regulators.
Identifier: GO:0009691
Synonyms: cytokinin anabolism; cytokinin biosynthesis; cytokinin formation; cytokinin synthesis
Parent terms: is a cytokinin metabolic process; is a hormone biosynthetic process
Aspect: biological process
Evidence codes: IBA biological aspect of ancestor; IEA electronic annotation

Genes annotated directly (1):
- LOG1 (Log1p): involved in, IEA; IBA
